Organism: Homo sapiens
Source: Enrichr library Orphanet Augmented 2021
Set type: genes associated with a disease
Resource: http://www.orphadata.org/

Genes (103):
ACTC1, ADAMTS1, ADAMTS12, ADAMTS5, ADAMTS7, ADAMTSL1, ADGRL4, ANGPTL2, BCL6B, BGN, BNC2, CALD1, CAPN6, CD248, CDH11, CER1, CNN1, COL14A1, COL1A1, COL1A2, COL25A1, COL3A1, COL4A1, COL4A2, COL5A1,
COL5A2, CXCL12, CYYR1, DACT1, DOK5, ECSCR, EDNRA, F2R, FAM162B, FBLN2, FBN1, FBXL7, FGF16, FGF4, FGFR1, FHL1, FNDC1, FOXC2, FST, FSTL1, GAS1, GDF3, GDF6, GJA1, GJA5,
GLI2, HAPLN1, HAS2, HMCN1, HTRA3, JAM3, KDR, LDB2, LEFTY2, LOXL1, LOXL2, LRCH2, LRRC32, MAGEL2, MEDAG, MEOX1, MEOX2, MFAP2, MMP2, MRGPRF, MXRA5, MYL9, MYOCD, NID1, NID2,
NMRK2, NPR1, NTF3, OLFML3, PCDH18, PDE3A, PDGFRB, POSTN, PTGIS, PXDN, RAMP2, RBPMS2, RUNX1T1, SFRP1, SFRP2, SLC7A3, SOX17, SPARC, TAGLN, TCF15, TCF7L1, TEK, THY1, TNMD, TRPC4,
TSPAN18, TWIST2, ZNF423

Set: Isolated Klippel-Feil syndrome ORPHA:2345
